microRNA set: NPTN
Species: Homo sapiens
Database: miEAA, NPInter mature

microRNAs (230):
hsa-miR-138-2-3p, hsa-miR-146a-3p, hsa-miR-30d-3p, hsa-miR-591, hsa-miR-548t-5p, hsa-miR-2052, hsa-miR-32-3p, hsa-miR-10b-3p, hsa-miR-1260b, hsa-miR-524-3p, hsa-miR-548d-3p, hsa-miR-30a-3p, hsa-miR-298, hsa-miR-3137, hsa-miR-548x-3p, hsa-miR-129-1-3p, hsa-miR-568, hsa-miR-186-3p, hsa-miR-377-3p, hsa-miR-519c-3p, hsa-miR-3143, hsa-miR-429, hsa-miR-146b-5p, hsa-miR-548n, hsa-miR-600,
hsa-miR-130a-3p, hsa-miR-30e-3p, hsa-miR-519b-3p, hsa-miR-532-3p, hsa-miR-543, hsa-miR-541-3p, hsa-miR-513b-5p, hsa-miR-1224-3p, hsa-miR-493-3p, hsa-miR-944, hsa-miR-3164, hsa-miR-1228-3p, hsa-miR-3125, hsa-miR-141-3p, hsa-miR-448, hsa-miR-558, hsa-miR-16-2-3p, hsa-miR-548h-5p, hsa-miR-125a-3p, hsa-miR-181b-5p, hsa-miR-491-3p, hsa-miR-299-3p, hsa-miR-367-3p, hsa-miR-181d-5p, hsa-miR-561-3p,
hsa-miR-499a-3p, hsa-miR-3146, hsa-miR-1252-5p, hsa-miR-297, hsa-miR-548k, hsa-miR-1282, hsa-miR-7-1-3p, hsa-miR-7153-5p, hsa-miR-135b-3p, hsa-miR-130b-3p, hsa-miR-1246, hsa-miR-4317, hsa-miR-148b-3p, hsa-miR-1179, hsa-miR-619-3p, hsa-miR-33a-3p, hsa-miR-205-3p, hsa-miR-183-3p, hsa-miR-7-2-3p, hsa-miR-548a-5p, hsa-miR-20a-3p, hsa-miR-548c-3p, hsa-miR-559, hsa-miR-548w, hsa-miR-4307,
hsa-miR-451a, hsa-miR-892c-3p, hsa-miR-4262, hsa-miR-3163, hsa-miR-4325, hsa-miR-152-3p, hsa-miR-128-3p, hsa-miR-4282, hsa-miR-3167, hsa-miR-302b-3p, hsa-miR-652-3p, hsa-miR-1305, hsa-miR-181a-3p, hsa-miR-1207-3p, hsa-miR-497-3p, hsa-miR-223-3p, hsa-miR-20b-3p, hsa-miR-181c-3p, hsa-miR-548b-3p, hsa-miR-548j-5p, hsa-miR-589-3p, hsa-miR-329-3p, hsa-miR-371a-3p, hsa-miR-495-3p, hsa-miR-892a,
hsa-miR-362-3p, hsa-miR-1205, hsa-miR-217-5p, hsa-miR-144-3p, hsa-miR-129-2-3p, hsa-miR-583, hsa-miR-4319, hsa-miR-363-3p, hsa-miR-4302, hsa-miR-211-5p, hsa-miR-19b-2-5p, hsa-miR-552-3p, hsa-miR-549a-3p, hsa-miR-3065-3p, hsa-miR-3666, hsa-miR-670-3p, hsa-miR-556-3p, hsa-miR-557, hsa-miR-455-3p, hsa-miR-4275, hsa-miR-19b-1-5p, hsa-miR-362-5p, hsa-miR-1256, hsa-miR-27a-3p, hsa-miR-376a-3p,
hsa-miR-570-3p, hsa-miR-192-3p, hsa-miR-151a-3p, hsa-miR-381-3p, hsa-miR-19a-3p, hsa-miR-340-3p, hsa-miR-592, hsa-miR-27b-3p, hsa-miR-34b-3p, hsa-miR-10a-3p, hsa-miR-153-3p, hsa-miR-454-3p, hsa-miR-875-3p, hsa-miR-3145-3p, hsa-miR-586, hsa-miR-301a-3p, hsa-miR-199a-3p, hsa-miR-4289, hsa-miR-764, hsa-miR-4328, hsa-miR-376c-3p, hsa-miR-876-3p, hsa-miR-629-3p, hsa-miR-521, hsa-miR-200c-3p,
hsa-miR-519a-3p, hsa-miR-21-3p, hsa-miR-22-3p, hsa-miR-1283, hsa-miR-582-3p, hsa-miR-553, hsa-miR-513a-3p, hsa-miR-194-5p, hsa-miR-590-3p, hsa-miR-938, hsa-miR-3159, hsa-miR-4295, hsa-miR-376a-5p, hsa-miR-656-3p, hsa-miR-2116-3p, hsa-miR-409-5p, hsa-miR-4255, hsa-miR-188-3p, hsa-miR-300, hsa-miR-498-5p, hsa-miR-3148, hsa-miR-1183, hsa-miR-1233-3p, hsa-miR-4312, hsa-miR-6504-3p,
hsa-miR-25-3p, hsa-miR-1-3p, hsa-miR-301b-3p, hsa-miR-200b-3p, hsa-miR-376b-3p, hsa-miR-548l, hsa-miR-597-5p, hsa-miR-545-3p, hsa-miR-34c-3p, hsa-miR-1290, hsa-miR-409-3p, hsa-miR-628-3p, hsa-miR-1243, hsa-miR-125b-2-3p, hsa-miR-92a-1-5p, hsa-miR-410-3p, hsa-miR-148a-3p, hsa-miR-486-3p, hsa-miR-548i, hsa-miR-4261, hsa-miR-125b-5p, hsa-miR-500b-5p, hsa-miR-616-3p, hsa-miR-494-3p, hsa-miR-507,
hsa-miR-4676-3p, hsa-miR-330-3p, hsa-miR-603, hsa-miR-548o-3p, hsa-miR-199b-3p, hsa-miR-613, hsa-miR-1323, hsa-miR-1284, hsa-miR-302d-3p, hsa-miR-548g-3p, hsa-miR-302c-3p, hsa-miR-466, hsa-miR-1257, hsa-miR-374a-3p, hsa-miR-195-3p, hsa-miR-625-3p, hsa-miR-655-3p, hsa-miR-452-3p, hsa-miR-33b-3p, hsa-miR-196a-3p, hsa-miR-206, hsa-miR-3185, hsa-miR-92b-3p, hsa-miR-664a-3p, hsa-miR-3133,
hsa-miR-520d-3p, hsa-miR-361-3p, hsa-miR-1260a, hsa-miR-5688, hsa-miR-9-5p
